Gene list: PMC3148248__F5
Species: Homo sapiens
Database: Harmonizome dataset PFOCR Pathway Figure Associations 2023
Description: TIRAP, an Adaptor Protein for TLR2/4, Transduces a Signal from RAGE Phosphorylated upon Ligand Binding (Pathway Figure Optical Character Recognition, )
Study: PMC3148248
Link: https://pfocr.wikipathways.org/figures/PMC3148248__F5.html
Set type: pathway

Genes (9):
- CD14 (CD14 molecule)
- HMGB1 (high mobility group box 1)
- IRAK4 (interleukin 1 receptor associated kinase 4)
- IRF3 (interferon regulatory factor 3)
- LBP (lipopolysaccharide binding protein)
- MYD88 (MYD88 innate immune signal transduction adaptor)
- RAC1 (Rac family small GTPase 1)
- TIRAP (TIR domain containing adaptor protein)
- TLR4 (toll like receptor 4)
